Transcription factor: ZEB2 (zinc finger E-box binding homeobox 2)
Species: Homo sapiens
Database: ChEA3, GTEx co-expression library
Content: the 300 genes whose expression follows the factor's most closely across GTEx samples

Co-expressed genes (300):
LPAR1, DYNC1LI2, FGF1, ASPA, BCAS1, ANKRD40, QKI, MAP4K4, SLCO1A2, ERMN, DENND5A, SEPTIN7, TP53INP2, PIP4K2A, SHTN1, ZCCHC24, HIPK2, RFTN2, CNP, QTMAN, PKP4, GAB2, FMNL2, PAQR6, LINC03122,
GMFB, MTURN, NIFK-AS1, GOLGA7, SOX8, LINC01630, CLDND1, NKAIN2, LINC00320, FEZ1, PLEKHB1, LINC00639, MOBP, MVB12B, LHPP, PTP4A2, PRRG1, NKX6-2, KIF5B, LMCD1-AS1, LINC01608, OLIG1, NIPA1, PAIP2B, TMEM144,
S100B, PMP2, PLAAT3, PAAF1, MBP, TRAK2, SLAIN1, TTYH2, MOG, SEPTIN4, SPOCK3, MAP4, ZNF664, CDK19, SLC44A1, ZFYVE16, ZNF536, DBNDD2, KLHL32, TBC1D12, PTPN11, SEPTIN8, GAL3ST1, OLIG2, DAAM2,
TMEM235, PRR18, ERBIN, OPALIN, GPM6B, MAG, C22orf46P, QDPR, BDNF-AS, NTM-AS1, CMTM5, FGD5-AS1, PEX5L, CTNNA3, PLP1, WNK1, CLIP2, EDIL3, SEC14L5, PSG8-AS1, SAP18, RASSF2, RNF13, LACC1, KIF6,
CNTN2, C12orf76, CENPB, ROM1, ANLN, SECISBP2L, ENOPH1, GPR62, TBCB, PCDH9, MTMR10, LINC00486, POGK, SERINC1, IL1RAPL1, CNDP1, TSC22D4, CARNS1, FAHD2CP, IGIP, CNTNAP4, LINC00609, SYNJ2, EVI2A, ABCA2,
ATG4C, LINC01877, GPR37, UGT8, PHACTR3, LLGL1, TRIM41, RAPGEF5, CHADL, TMEM278, C18orf32, PACS2, ADARB2, SPAG9, C10orf90, TSR2, FAM149B1, ITPK1, AMER2, VASH1, TMEFF1, RAP2A, KIAA1755, PEA15, AIF1L,
KCNMB4, CCP110, SPTBN1, OSBPL1A, CPB2-AS1, CPNE2, CADM4, FRS2, PSRC1, KCNJ10, HCG23, AGPAT4, LINC01102, POU3F2, PAQR8, PTK2, LINC01792, SLC48A1, EPB41L2, PACC1, SH3TC2, KLHL5, SEC62, SPECC1, HDAC2-AS2,
PRTFDC1, FRMD5, GDF11, GJC2, ACER3, GDF1, LINC01445, MARCKSL1, HAPLN2, PXK, DDHD2, PDE6B, TMEM151A, CDK2AP1, SIRT2, OMG, LINC01299, SLC35A5, RAP1GDS1, MEGF10, KIAA0930, FOXO4, PRMT2, STXBP3, CERCAM,
SH3GL3, WDFY3-AS2, ADD3, APLP1, NKX2-2, GNA12, LARP6, ANKIB1, MAGI2, SLC5A11, SOX10, ENPP2, SLITRK2, FA2H, EPS15, GNAQ, VAMP3, GPRC5B, STMN4, FAM13C, LOH12CR2, RAB11FIP4, DOCK1, POU3F3, GALC,
LANCL1, FYN, LHFPL3, METRN, HHIP, ACBD5, RNF141, HIP1, COLGALT2, GLDN, ZFP90, SCD5, NLGN3, ARHGAP22, ADGRL3, MRPS14, KLHL2, ARL8A, ASPHD1, VXN, LDLRAD4, ELAPOR2, CDK18, FAM181B, LUZP2,
PLPPR1, LINC02473, WDFY3, TMEM229A, NPAS3, TMTC4, LRRCC1, LMBRD1, PPP2CB, TMC7, LINC02226, MTSS2, DPYSL2, B3GAT1, POLR2F, TRIM2, FAM124A, RABEP1, RNF130, TTLL7, KAT2B, NACC2, CCDC88A, NORAD, TNR,
PHLDB1, P2RY12, TUBA1A, NCAM2, EFHD1, ZCRB1, NACAD, AGAP1, HMX1, DOCK10, PLLP, PAQR4, ID2-AS1, FAM219A, DPYSL5, FAM171A1, TLCD5, PDE8A, FAM120C, GRID1, NSL1, DSCAML1, KIDINS220, DYNC1I2, FAM178B
